cellular response to luteinizing hormone stimulus
Canis lupus familiaris, Gene Ontology annotations

Any process that results in a change in state or activity of a cell (in terms of movement, secretion, enzyme production, gene expression, etc.) as a result of a luteinizing hormone stimulus.

Identifier: GO:0071373
Parent terms: is a response to luteinizing hormone; is a cellular response to gonadotropin stimulus; is a cellular response to peptide hormone stimulus
Aspect: biological process
Evidence codes: IEA electronic annotation

Genes annotated directly (3):
- EDN1 (endothelin 1): involved in, IEA
- EDNRA (endothelin receptor type A): involved in, IEA
- LHCGR (luteinizing hormone/choriogonadotropin receptor): involved in, IEA
